positive regulation of programmed cell death
Arabidopsis thaliana, Gene Ontology annotations

Any process that activates or increases the frequency, rate or extent of programmed cell death, cell death resulting from activation of endogenous cellular processes.

Identifier: GO:0043068
Synonyms: up regulation of programmed cell death; up-regulation of programmed cell death; upregulation of programmed cell death
Parent terms: is a regulation of programmed cell death; is a positive regulation of cellular process
Regulates: positively regulates programmed cell death
Child terms with annotated genes: induction of programmed cell death (2); positive regulation of plant-type hypersensitive response (13); positive regulation of apoptotic process (1)
Aspect: biological process
Evidence codes: IBA biological aspect of ancestor; IDA direct assay; IEA electronic annotation; IGI genetic interaction; IMP mutant phenotype

Genes annotated directly (21):
- GRI (Stigma-specific Stig1 family protein): acts upstream of or within, IMP PMID:19279211 | involved in, IBA
- NAC6 (NAC domain containing protein 6): acts upstream of or within, IMP PMID:29808023 | involved in, IMP PMID:19229035
- AT1G47370 (Toll-Interleukin-Resistance (TIR) domain family protein): involved in, IMP PMID:28137883; IDA PMID:31439793; IDA PMID:35597242; IMP PMID:35597242
- MYB101 (myb domain protein 101): acts upstream of or within, IMP PMID:20699403
- CEJ1 (cooperatively regulated by ethylene and jasmonate 1): acts upstream of or within, IMP PMID:19618250
- ATE2F2 (winged-helix DNA-binding transcription factor family protein): acts upstream of or within, IMP PMID:30427087
- AT1G72220 (RING/U-box superfamily protein): involved in, IBA
- LOL1 (lsd one like 1): acts upstream of or within, IMP PMID:12732715
- MYB33 (myb domain protein 33): acts upstream of or within, IMP PMID:20699403
- DAD1 (alpha/beta-Hydrolases superfamily protein): acts upstream of or within, IMP PMID:31123095
- MC5 (metacaspase 5): acts upstream of or within, IDA PMID:15691845 | involved in, IEA
- RING1 (RING/U-box superfamily protein): acts upstream of or within, IMP PMID:18643987 | involved in, IBA
- SOBIR1 (Leucine-rich repeat protein kinase family protein): acts upstream of or within, IMP PMID:19616764 | involved in, IBA
- MC4 (metacaspase 4): acts upstream of or within, IMP PMID:21395887 | involved in, IDA PMID:21209078; IDA PMID:21395887; IEA
- AT1G12290 (Disease resistance protein (CC-NBS-LRR class) family): acts upstream of or within, IMP PMID:33272575
- NAC101 (NAC-domain protein 101): involved in, IMP PMID:20952636
- NAC074 (NAC domain containing protein 74): acts upstream of or within, IMP PMID:29808023
- MYB65 (myb domain protein 65): acts upstream of or within, IMP PMID:20699403
- MC1 (metacaspase 1): acts upstream of or within, IDA PMID:15691845; IGI with LSD1 PMID:21097903
- CPSF30 (cleavage and polyadenylation specificity factor 30): involved in, IMP PMID:24706550
- AT3G24100 (Uncharacterized protein family SERF): acts upstream of or within, IDA PMID:30753577

Further genes annotated to more specific terms (12):
AGC2-1, AT1G64300, AT1G72840, AT1G72860, AT1G72890, AT1G72940, BAG6, CRT1, PBS3, RIN2, RIN3, XLG2
